# mmu-miR-382-5p

Organism: Mus musculus
Source: DIANA-TarBase v9

Genes raised by the microRNA, by qPCR (1):
- Mmp16 (matrix metallopeptidase 16)

Targets supported by HITS-CLIP (6):
Amotl2, Anp32e, Dnajb5, Ncoa2, Stk39, Wbp1l

Targets supported by qPCR (1):
Klk5
